# protein localization to cell periphery (GO:1990778)

Organism: Saccharomyces cerevisiae
Source: YeastEnrichr library GO Biological Process 2018
Set type: genes annotated to a Gene Ontology biological process

Genes (13):
EFR3, ENT4, NCE102, GWT1, IST2, OPY2, CDC24, YPP1, SEC4, FHN1, SLM1, RIM21, SLM2
